Organism: Drosophila melanogaster
Source: Alliance of Genome Resources curated wild-type expression

Genes expressed here (1):
- LanA (Laminin A): (embryonic stage, immunohistochemistry) PMID:1425586

Further genes annotated to more specific terms (110):
CG9372, Cht10, RhoGEF64C, LamC, mld, grn, ct, klu, Drip, Lmpt, ect, dpp, CG7724, CG13983, obst-A, dsx-c73A, fj, pot, flz, CG15269, Cyp49a1, Sans, slbo, Jupiter, qsm,
Xrp1, bbg, Ten-m, CG14569, Sdb, BicD, Hr3, CG31523, Moe, vir-1, Msr-110, CG8654, ems, CG8172, pnr, CG17646, Pgant3, Wdr62, CG3630, Mnn1, aus, crb, LManVI, salr, CrebA,
NK7.1, cysu, Awh, upd2, Toll-7, mir-279, mey, Cerk, Doc2, shf, CG34232, geko, CG9747, Kr-h1, ich, elB, CG7675, CG11426, dome, fng, noc, E5, kkv, emb, Poxn,
qtc, GLaz, bnl, kraken, CG11275, CG33111, salm, Btk, Abd-B, Tsp42Ee, CG11409, Msp300, Socs36E, CG3777, GstS1, Prx4, Sarm, L, qua, RnrL, vri, boi, rho, ITP, Gnpnat,
CG18507, 18w, CG16786, CG5002, Pgant5, CG45075, hh, CG4914, CG12374, smash

Structure: embryonic/larval spiracle primordium
A(n) primordium that develops into some embryonic/larval spiracle.
Identifier: FBbt:00005599
Synonyms: primordium of embryonic/larval spiracle
Parent terms: is a spiracle primordium
Child terms with annotated genes: posterior spiracle primordium (107); anterior spiracle primordium (8)
